Transcription factor: MEIS1 (Meis homeobox 1)
Organism: Homo sapiens
Source: ChEA3, GTEx co-expression library
Content: the 300 genes whose expression follows the factor's most closely across GTEx samples

Co-expressed genes (299):
LINC01798, ROR2, DENND2B, PBX1, MEIS1-AS2, FOXF1, LINC01797, FENDRR, MRGPRF, MYLK, PGM5, ZNF503, TGFB1I1, SMTN, HOXB3, HAND2-AS1, FOXP2, ATP2B4, HOXB4, MYL6, CACNA1H, TEAD3, NRP2, KANK2, HAND2,
ADAM33, STON1, SYNM, LINC01799, ILK, TTC28-AS1, HOXB2, DHX35, CNN1, KCNMB1, TACR2, PDZRN3, TNRC18, FOXF2, DCHS1, PTGFRN, SEMA3A, EMILIN1, LIMS2, PDLIM7, MAMDC2, SUPT20HL1, SETD1B, ANTXR2, ANKS1A,
ACTG2, ARHGEF25, RBPMS, MRGPRF-AS1, SCMH1, TTC23, PARVA, SRF, SSC5D, DVL3, COL4A5, BOC, COL6A1, ITGA1, GJC1, FAM138B, PPP1R12A, MEIS2, TPCN2, KCNQ4, EML1, BAG2, HOXA4, PLA2G2C, SPOP,
ABL1, LSM11, PPP1R12C, EPHA7, KLHL42, UNC45A, PALLD, FOXP1, WWTR1, LZTS2, FZD7, BTC, PRICKLE2, RNF150, TMEM200B, SIX5, NFATC4, KLHL23, THUMPD1, COL4A6, PLEKHO1, CHRM3, CALD1, CSRP1, MYH11,
TSHZ3, BCL9, TSPAN18, ARMC9, ZNF219, TEAD2, NME4, HOXA2, DPYSL3, SYDE2, PBX3, KCNMA1, NSMCE4A, HOXA3, MAML1, GPR161, ADRB3, CTDSP2, PPP1R12B, NT5DC3, GLP2R, PRUNE2, LAMA5, CBY1, CACNB2,
CACNA1C, TES, TSPAN2, TRIOBP, TBC1D1, SLMAP, ACTN1, DMPK, ZNF655, RSPO3, ATL2, DES, PTBP2, NKX6-1, CCDC69, ADAMTS9-AS1, HOXB-AS3, SMC2-DT, RGS2, EBF4, SELENOM, MYOCD, MED22, BNC2, WLS,
PDE5A, METTL24, MANBAL, LBR, STON1-GTF2A1L, GPC4, LPP, HOXD10, VIPR2, GTF2A1L, ANKFY1, TRMT61A, ZNF558, NKX3-2, TRAF5, PTMS, CTPS2, FBXL22, DORIP1, MUS81, SAXO6, DDR2, KITLG, ZNF280D, INPPL1,
HOXD11, FGFR1, LMOD1, SUPT20HL2, MYL9, VCL, BCHE, SEMA3E, PLEKHA5, SACK1D, GAS1RR, PGM5P4-AS1, NEK9, NXN, HTR2B, LINC01778, TCEAL4, PARP16, USP3-AS1, PACERR, JPH2, ARMCX4, DCP1B, KIAA0753, TCEAL1,
RAMP1, HIF3A, GFOD3P, DIXDC1, TPM1, CCDC9B, FNBP1, PGM5-AS1, TBC1D20, TMEM51, INTS11, VEZF1, COL6A2, ANGPTL1, RNASEH2C, MID1, COL5A1, FRMD6-AS2, BMPR1A, NIBAN1, HOXD9, EFCC1, ERVFRD-1, LINC01082, KLHDC8B,
LINC00923, COX20, SORBS1, PIEZO1, RYK, TIA1, DNAJC7, MARVELD1, PDLIM4, DPT, DISP1, CCDC102A, A2M-AS1, RBFOX2, ZNF37BP, NCAM1-AS1, ARHGEF26, TNFSF12, SNAPC2, NBL1, UBE2G2, RAP1A, SLC29A1, MAGEB17, IGHMBP2,
SMAD4, SLIT2, FERMT2, AKT1, PHF2, HECTD2, COMMD6, RAI2, SETBP1, TRMT10B, ZNF662, LINC01278, RANBP3, GLI2, DTD1, HS1BP3, RAB34, SRSF1, GUCY1A1, NUMA1, MSRB3, GATAD1, RARRES2, CUEDC1, MTERF2,
ATF4, TMEM9B, SVIL, ENKD1, EEF1D, SPEG, MICA, CORO1C, RBM6, GLI3, DPH7, PCMTD1, JAZF1, PKIG, PCDHB15, LRCH2, GOLPH3, SETD5, CC2D2A, KCTD3, SERTAD4-AS1, LINC01695, DIP2C-AS1, ZBTB26
